Transcription factor: KLF11 (KLF transcription factor 11)
Species: Homo sapiens
Database: ChEA3 tissue library, retina
Content: genes co-expressed with the factor in samples of this tissue

Co-expressed genes (300):
SIKE1, SNX4, NSUN7, ZBTB5, ZNF706, GMCL1, UNC5CL, PRUNE1, DCAF12, CYP2R1, SNX30, GTF3C4, ZNF354A, PANK3, BTF3L4, ANKRD49, DRAM2, TIPRL, L3MBTL3, PPP6C, MYCL, TAF11, UFM1, PRKAB2, SCYL2,
FRS2, STAMBP, CERS6, CCDC50, MFHAS1, SLC35A1, E2F6, COG3, RNF122, SET, TRAF6, ZBTB39, GORAB, RFXAP, CSDE1, FADS1, ZNF664, SLC25A36, GFOD3P, AZI2, RALA, SLC71A1, CCNI, OTUD4, RBPJ,
CCDC174, EIF2AK3, HBP1, ARRDC4, SMARCC1, UBE2D1, ZBTB26, SLC67A2, RP11-488L18.4, AFDN, COMMD2, PELI1, ZFP69, EIF3E, CERT1, YTHDF3, NBPF11, RNF214, OTUD1, WEE1, NRAS, FAM220A, GNAI1, ARMCX3, FXR1,
FNBP1L, NUFIP1, ARL5B, BUD13, ZKSCAN4, ARL4A, GNAQ, JPH1, SH3YL1, SHLD3, TMEM39A, TAB2, SQLE, CXADR, INSIG2, YEATS2, LZIC, PNRC2, RPL30, ZNF189, XPO7, DYNLT1, NFRKB, PIGF, EIF1B,
UBE2D3, DCAF10, PIM1, STX6, SPTY2D1, MB21D2, HADH, BRD2, STAM, AP1AR, THAP2, UBTD2, BEND7, RNF139, DBR1, TMEM216, ZNF184, TMEM260, ZNF251, CCDC93, GXYLT1, MAP3K2, AMMECR1L, C1orf52, ABITRAM,
RPL7, TRIM45, WDR26, NOL8, DORIP1, FBXW2, BEND3, RWDD2A, RAF1, EIF2D, HOMEZ, UBE2R2, N4BP2L1, GFPT1, SNX16, RPS24, CBLB, RP9, SPMIP4, USP48, FBXW8, RP11-155G14.5, IFRD1, STRADB, DCP1A,
RP11-611L7.2, CCNB1IP1, EFNA5, CHUK, ATG12, REM2, AHSA2P, CCDC112, ACRBP, ACTR8, ZNF783, WDR53, ZC3H11A, SUPT20H, UVSSA, SLC9A3, TSTD2, PLAA, HDAC2, LRRN1, GMPS, CCL27, ALS2, GPHRB, YAE1,
SMARCA5, RAD17, CCT6A2P, UBXN2B, NUDT5, CEPT1, ZNF22, OSTN, SEPTIN2, SLC19A2, DENND6A, ZSCAN16, DUSP22, DAAM1, RAB30, NPR2, RPL5, CDKN2AIP, DEPDC7, VCPKMT, SIRT1, RPL14, TMEM123, ZNF322, SPIN1,
BIVM, MED23, UBE2J1, HLTF, ZRANB2, UBE2E1, AADAT, ANKRD50, CCNJ, WDR82, ZNF697, ING3, CCDC117, MARCHF6, RMP64, E2F5, HSP90AB1, GNRH1, ELP1, SESTD1, ZSCAN9, RP11-1305N21.3, AGAP9, FUT4, YOD1,
RP11-848G14.2, MTF2, ZNF140, PRRC1, TMEM81, TRMT10A, FSAF1, RBAK, TFDP2, PSME4, C2orf68, TRMT1L, SLC44A5, LYSMD1, FCF1P2, MOB1B, RBIS, PCDHA12, CFAP276, RAP2A, SINHCAF, TDG, ANKS6, IREB2, CDC42SE2,
YME1L1, RAB14, NSMAF, SPCS2, CYP51A1, CCDC59, CFAP144, KHNYN, RP11-490K7.4, BMP8A, GPR27, ADAM1B, MTARC2, HESX1, RP11-453E17.3, MFN1, TRIT1, BMP8B, SVBP, FBXO11, ADGRA3, AC093838.4, VANGL2, RP4-665N4.4, RNF2,
PGBD1, ERCC3, PKN2, PTP4A1, MAP4K4, CDC23, TGIF2, SS18L1, BLOC1S5-TXNDC5, H3-3A, TPT1, TNKS, AL138706.1, TMEM42, TBC1D10C, NSD3, TBC1D22B, MCEE, CCT6A3P, UBQLN1, RBM15B, SPRING1, RP4-657E11.10, SEC24A, RNF2P1
